SPDEF
Homo sapiens, Harmonizome dataset JASPAR Predicted Human Transcription Factor Targets 2025

SAM pointed domain containing ETS transcription factor. The protein encoded by this gene belongs to the ETS family of transcription factors. It is highly expressed in the prostate epithelial cells, and functions as an androgen-independent transactivator of prostate-specific antigen (PSA) promoter. Higher expression of this protein has also been reported in brain, breast, lung and ovarian tumors, compared to the corresponding normal tissues, and it shows better tumor-association than other cancer-associated molecules, making it a more suitable target for developing specific cancer therapies. Alternatively spliced transcript variants encoding different isoforms have been found for this gene. [provided by RefSeq, Nov 2011] (NCBI Entrez Gene Database, 25803)

Link: https://ncbi.nlm.nih.gov/gene/25803
Set type: transcription factor
Association: target gene-transcription factor associations predicted using known transcription factor binding site motifs
Measurement: association by computational motif search

Genes (1075):
H4C15, SERPINF2, H3C7, H3C13, ISY1-RAB43, KLC3, TOMM6, SBDS, SLC25A6, ANKRD37, SPNS1, ABHD8, PRKCSH, ACTN3, PRR20E, DTD1, FRS3, TTF1, SNRPA1, DRC3, GRPEL2, FAM90A10, FAM90A19, PSMD13, SIRT3,
MUL1, EAF1, PDAP1, KRTAP2-3, FBXO21, CRISP3, CHURC1-FNTB, PIGK, FMOD, SRGAP2, AK3, EGR1, HECTD4, GMIP, TRIM11, MOGAT1, GARNL3, TRIO, POC1B-GALNT4, NLRP14, ZNF214, EEF1AKMT4-ECE2, SLC25A30, SRRM5, ZNF557,
MBD3L3, ZDHHC24, HIGD2A, NOP16, PPP3CC, FMR1NB, OTUD5, KRT8, TRIM3, DDX53, CADPS, PIK3C3, TMEM41A, TUG1, MORC2, HARS1, ZNF865, CSPP1, ADRA2B, GDF9, ERBB2, TOM1L2, AP1S2, MAGEA1, MTRFR,
TMEM183A, TIMCC, C2CD4B, POU2AF3, MON2, ZNF425, ZNF398, AZIN2, U2AF1, PCYT1A, ZNF407, IL9R, TMF1, SLC25A1, EPB41L2, HMG20B, MEF2B, BORCS8-MEF2B, SEMA3D, SPATA2, MDH2, COG3, PLEKHG2, CCDC185, H2AC11,
SLC25A32, CFAP298, CFAP298-TCP10L, COX10, THAP7, MRPL41, HOXC9, GNB5, CD2BP2, ZNF101, GSR, ACIN1, SMIM44, APPBP2, ZC3H3, AKAP17A, BUD31, IL5RA, NEURL2, TSR1, SERPINE2, TMEM177, RASA4, RASA4B, SLC52A3,
EPHA1, NPAS3, MAGEL2, POLK, PTPN18, MAGEA2, CSAG3, CEP76, ZNF362, KAT7, MIMS1, RNMT, UMAD1, GOSR2, TBXAS1, WDHD1, ANKRD18A, ACAP3, ITPRIP, CNBD2, UBXN1, HMBOX1, INTS9, HSPH1, GPR108,
ATG3, RORA, PEAK3, RBBP8NL, TYW3, MPZ, PMPCA, ENTR1, RPS9, PARS2, SHOX, TMEM61, ASCL3, ENTPD2, RWDD1, YKT6, CGB1, CLPB, NCDN, NDUFAB1, GPX1, CSF2RA, NUDT21, RBM38, OR2T4,
TMEM132B, HSPD1, COX16, ALCAM, OPRK1, FICD, PLD3, RBM22, PRR12, TASP1, SOCS4, ATP5F1B, CDC25A, MOGAT3, VSTM4, PROKR2, R3HDM4, MRGPRX2, ESRP2, CTAGE8, LSM10, BMPR2, SLC28A1, TFAP2C, TBX20,
OCEL1, TSTD1, DSC3, SF3A3, ZNF436, ETFB, HYKK, PEDS1, KRTAP5-7, RNF103-CHMP3, LHFPL3, OGFOD1, PKN1, ITGB1BP1, ZNF831, SCAF1, MOB1B, TRIM5, OR56A3, CABP1, INKA2, CLSTN1, KHDC1, CARD10, TDRD6,
CLU, VGLL2, GALNT15, CCNE2, ARPIN-AP3S2, SLC37A3, PSME1, DHX34, KRTAP17-1, TRIM26, NAPSA, PLEK, CST7, POLR1B, KDELR2, HNF1B, NQO1, C4B, C4A, PRKCA, KRTAP5-4, HOXA7, PLPPR2, SYF2, CCT8L2,
ZNF414, HSPA13, GCA, HIKESHI, RSKR, FRMD3, MMP28, SGSM3, RAMP2, TSPY10, NPRL2, CYB561D2, POLE3, GNPDA1, PAQR4, MAGEA2B, USP3, DAPK3, ACY3, SMURF2, ARTN, HSPBP1, ATP2B4, NDST2, GPR173,
SEC24C, PAFAH1B2, IFT70B, USP20, TRIM61, PFN2, ZNF766, ZCCHC10, HEATR5B, GPATCH11, FAM32A, SMIM7, SLTM, ZFP91, LPXN, DOK7, RPP25, SRP14, IGBP1, COX7A1, ZNF883, IQANK1, CPSF6, CISD3, PRPF38B,
CHAD, IFNLR1, TSPYL1, PRR23C, DDOST, CH25H, LIN7C, MAGEA12, CSAG1, TXNDC12, BTF3L4, HDAC5, SND1, GLT8D1, APPL2, CYP2A7, CRYGC, INHA, OR51V1, CHST10, MAGEB2, MEP1B, UQCRQ, DFFB, DNAJC6,
CYB5R1, RBM47, EPX, ZNF276, CHORDC1, PRR14, NOSIP, NUDT19, KIF4A, BOD1L1, PGK2, HEXB, MCM7, SCAMP5, ANGEL2, TBL2, MINDY3, XKR7, ISLR, BAK1, AGMAT, XRCC4, RESF1, ZNF528, CHAF1B,
ZCCHC8, PLA2G4C, CEP170B, PLA2G12B, MED26, MARCHF11, ZNF197, ZNF525, TMBIM4, ZBTB8A, ZNF44, H3-7, DENND4A, TPD52L2, ENO3, SLC25A17, NTAN1, ATXN2, CDH15, FAM162B, ZNF582, RNF6, CARS1, HPCA, LHB,
NIF3L1, TPTE, NSUN3, PMPCB, MUC6, VSTM1, LPIN1, CFAP276, NIPAL2, WDR1, OR52R1, DUOX1, ARIH2, MAT1A, CHTF18, CYP4V2, SLC49A3, CREG1, SMG9, LIX1, DMTF1, CNOT12, PTGES, NUP62CL, DNAAF6,
OGFOD2, ZNF682, MEGF8, SUV39H1, ZFP92, PNPLA4, CORO6, TRNT1, SLC39A3, PCDHGA7, KCTD12, ADAT1, GHITM, BIRC2, CCM2L, BORA, MZT1, MAPK3, ASCL2, NCK2, KLHDC3, TNRC6B, CFC1, NT5DC2, ANKRD49,
MRE11, DZIP1, NEIL1, PRR3, HDHD2, UGGT1, EIF1AD, KIF2A, GTF2F1, PCED1A, VPS16, LEMD2, PLEKHA3, CRH, NETO1, CCDC125, VWDE, ARHGEF25, EPHB4, ISOC2, TRIP10, VSIG4, TMC1, ARID3A, H3-5,
RASGRP2, ANKRD13C, TMED7, TPT1, HCN1, FAM117A, IFFO1, RASGRF1, H2AB2, SAT2, DPYSL4, GABARAPL2, GRIN3B, ZC3H8, SDF2, MISP3, GTPBP4, WAC, ARHGEF7, IMPDH1, BORCS6, FNDC9, LYL1, MGAT4B, PF4,
CNMD, FIP1L1, RPL30, CRABP1, SLC22A4, BORCS8, GGT1, CEACAM18, GABRR3, VSX1, KCNMA1, DLG1, RBFOX2, FYRD1, TCOF1, WT1, KTI12, CCDC32, PLXNA2, TMEM150B, MMACHC, RPS6KL1, CFAP418, ELOVL5, GJA3,
PRICKLE1, SF3B3, LIPG, PCCA, OR1A1, PLXNA1, ANKUB1, IER3IP1, MFAP1, LYG1, UBL4A, CCDC136, SCARA3, EXTL2, SLC30A7, PIGF, ZDHHC7, FOXF1, ZNF229, STYXL1, PDZD11, TNFSF4, B9D1, CES4A, APOO,
ARHGDIA, MPND, TLE5, CLEC2L, VPS52, RPS18, LGALS3, CGB8, CGB3, GTF3C3, PPARA, DUSP6, TWSG1, HSPBAP1, KIAA0513, ADCY4, TAF9, AK6, SMIM26, WDR5, MRPS23, PCSK2, PCMTD1, SLC24A4, FSIP1,
STRC, ITGB3, TIMM17B, MAEA, ZNF581, ZNF580, FBXO38, ZNF25, SPTBN4, EMILIN2, ZNF530, PHF19, SELENOF, IER5L, UNCX, NKAIN4, ARFGAP1, HSD17B14, GPATCH4, GNRHR, SAMD3, TMEM200A, LMOD1, NFE2, COPZ1,
CPT1C, TFB2M, CNST, GATA3, REXO4, CGRRF1, TVP23B, PLLP, MRPL20, MRPL51, NCAPD2, TTC39A, PCDHGA10, TBC1D2, FOXB2, GPNMB, SLAMF8, SDHAF1, ADAM21, SYNJ2BP, SYNJ2BP-COX16, RPS4Y1, OAZ2, SLC25A21, ADAD1,
GPX4, MPHOSPH9, SAMD8, PNMA5, TEX46, DMAP1, FOXD4L3, OR52B2, RNF213, AK2, U2AF2, IL7, UNC45A, TACC3, SHISA4, CHD9, DYNLT2B, CETP, ZFAND2A, KCNJ11, ADRB2, SHFL, ZNF669, LBX1, NOM1,
WBP1, ACTR1B, OR1J1, UCKL1, CACNG6, PRELID1, RAB24, GOLGA8B, SDR16C5, CILP, HNRNPA1L3, TCF23, NDUFB10, MAP4K5, ETV6, MIURF, MTG2, ARHGEF3, ING1, GIGYF2, SMIM29, APOL1, RIMOC1, SUPT7L, TCEAL6,
OPN1LW, CDKN2D, ITGA5, ADGRG2, KLF13, TAAR5, ZNF251, TEX19, RAB39B, ATP6V0A2, ZNF260, EOLA2, TRIM35, PTK2B, GDNF, ENDOV, GHRL, FBF1, SRPRA, SDHAF3, LCN1, SNAP23, ZNF106, SLC35E1, EEIG1,
RIMBP3C, RIMBP3, TYK2, MORN2, DHX57, OAT, SLC60A1, RNF126, DGKQ, IDUA, AP1B1, RPS15A, TELO2, GPR63, DDA1, TNKS2, ZNHIT1, SYT5, KIAA0319L, SOX8, LMF1, CYREN, MBL2, ZNF562, RAX,
LMO1, DBNDD2, ARMCX6, ENO4, HPS5, COQ10B, DHCR24, GALNTL6, ITPR1, IMPA1, CDCA5, ZFPL1, NID1, NDUFB1, TREML2, NDUFS6, ISM2, HOXD12, ZNF169, MACROH2A1, IGFL4, NBPF12, ZNF596, ALKBH1, SLIRP,
UBXN11, TADA3, ARPC4-TTLL3, PNKP, DDX56, SEC61B, ANKRD10, ZFP90, CD8B, MAP3K12, CXCR2, CIART, AFF4, TMCC3, SLIT3, B4GALT6, CDK20, TES, CUBN, CRYGA, CAPN11, CLDN3, STK4, DRC5, FMNL3,
FMO3, OR52E6, TBX2, EDRF1, GRID1, SEC31A, H1-6, DLL3, HS1BP3, RICTOR, TAS1R1, DUSP8, BAAT, MPZL3, FIBCD1, SUSD3, PTER, ZNF696, SIGLEC14, SIGLEC5, IL10RB, RB1, DHPS, PTK7, APOLD1,
APRT, TTLL7, CHURC1, FOXD3, RAB23, LOC101928965, CSTF3, RRAS, VAV2, ARRDC4, PRPF6, ZNF728, TMEM230, ERVH48-1, SMOX, RAVER1, KCNH1, SLC10A1, RAB6C, OR2W3, GATD3, CENPN, UCP1, FAM237A, PCDHA4,
VPS25, SEZ6, SPEGNB, TIMM9, SETD6, AURKB, KCNA3, GKAP1, ZNF16, TFRC, FBXO24, MBIP, G6PC3, NMBR, VTA1, SLC2A13, SLFN12, TMEM161B, SLC7A8, ISG20, EFNB1, PCDH17, SPPL2A, TMEM37, P4HTM,
OXLD1, CCDC137, ARL15, CYP2A6, SMURF1, ZFP42, AP4E1, DCTN5, PALB2, DCTN3, RPE, ANP32B, MIF4GD, CTPS2, LBX2, TDRD9, E2F2, NRN1, ITGB5, H2BC4, ZNF646, ZNF668, ATG2A, STK17A, KCNA10,
NAA10, ARHGAP4, ZNF565, RPS10-NUDT3, MOAP1, LYSET, PRR5, DHX33, ICAM5, GUF1, YIPF7, ADAMTS10, FAT3, TMEM14A, NDRG4, NPDC1, MICAL1, CCN4, KRT10, BBLN, PBRM1, EIF3L, LRRC41, TAAR6, SORT1,
SOX15, MIXL1, MTMR9, PUS7L, CREB3L3, HAND2, CD207, HJURP, ZFP57, ASB1, HFE, BNIP3, CHMP1B, LIN9, PEDS1-UBE2V1, CALHM1, PHYHIP, RARRES1, MFSD1, CSNK1G1, HTATSF1, RNF181, RGS14, COA6, ALG3,
EEF1AKMT4, URGCP-MRPS24, POLR1D, WDR86, H2AC19, WDR11, MROH2A, STK16, GLB1L, MTFMT, SLC7A7, MRPL52, POTEF, IRF6, MRPS9, PNMA8C, GPR31, SLC4A10, RANBP9, ACTA2, HEATR1, LLPH, NME1-NME2, EMC4, GZF1,
BANF2, CYB5R3, PTX3, KLRG1, USP32, CNIH4, AMDHD2, HNMT, KRT7, PNPT1, TTC13, ARV1, TCP10L, URM1, SENP1, C8G, FBXW5, OSBPL6, MYG1, RTKN2, RAB11FIP5, KDR, ETNPPL, DNAJC11, GRAMD2A,
SAMD4B, GMFG, MADD, CAMTA1, ERLN, FLOT2, TEX53, SELENOP, CRLS1, NFYC, CCAR1, GCC2, CYFIP1, ZNF787, SLC51A, ZDHHC19, FAM186B, GCN1, MTMR14, WDR45B, EVA1C, FAM174C, DCTN2, ZNF423, SLC9A7,
MAX, SYCE1, RBMY1D, PRAG1, SDR39U1, HID1, GMEB2, NCOA5, SDCBP, NEMP1, EIF5B, CCDC166, SSX2IP, PAQR6, FLVCR2, SLC22A16, MRGPRG, AVL9, MAP3K13, NOL6, RBM45, SDF4, OR5D16, FRMPD4, OR1S1,
ATP5PF, RNF44, H1-3, EIF4ENIF1, ZNF727, TMEM69, GPBP1L1, LAMC2, EGFL7, ZNF548, RBM19, METTL14, NCAPH2, SLC16A14, SH3BGRL, CUL3, TMEM267, TNFRSF10A, NTN1, CTAG2, ZNF507, SRY, GSTO2, PPP1R12A, CAVIN1,
RHOF, GNA13, SNRPE, NUDT1, MRM2, POC1B, STIMATE, STIMATE-MUSTN1, NBPF20, NBPF15, NBPF10, SEC14L1, CDKL5, ALG14, DMRTC1, ZNF629, MTERF4, IKBKB, LSAMP, NOVA2, OGDH, CLEC1B, ZNF547, TRERF1, SPRR4,
CHCHD3, GNG11, METTL13, PLXDC1, EYA3, CTTN, RBMXL3, REPS1, MAGEC1, YIPF3, TBC1D15, UTP25, PAPSS1, RNF175, DEDD, IL5, DYNC1LI2, SLC34A3, JKAMP, L3HYPDH, STK36, RNF25, ZNF180, RHOBTB2, ZNF578
